PMC3579516 F7
Homo sapiens, Enrichr library PFOCR Pathways 2023

Study: PMC3579516
Set type: genes read from a pathway figure of a published paper
Resource: https://pfocr.wikipathways.org/

Genes (80):
OBSCN, PAK4, ATM, ROCK2, SNRK, DYRK2, ACTR2, FES, TSSK2, MAST2, BRAF, MLKL, KSR2, RYK, TRIO, FER, CDC7, HUNK, MARK2, TBCK, PKD1, LYN, PKD2, STK33, TLK2,
CAMK4, NRK, MARK4, SLK, BRSK2, PLK4, MYT1, ITK, AR, LATS2, PSKH2, RNASEL, TEC, MARK3, ALK, CASK, FRK, ULK4, GAK, FGFR4, MOS, PRKX, MASTL, NRBP2, SPEG,
ADCK2, DMPK, KDR, CSK, ULK3, INSR, JAK3, NEK10, LTK, SCYL2, HASPIN, BMPR2, GRK2, BLK, MAST4, JAK2, CDK9, SRM, CDK7, NUAK2, RIPK2, KIT, PLK3, GRK4, MAPKAPK2,
GRK7, WNK2, PKN3, DAPK2, PLK2
